# CAR Intergenic 10

Organism: Homo sapiens
Source: miEAA, NPInter mature

microRNAs (8):
hsa-miR-130a-3p hsa-miR-320c hsa-miR-320b hsa-miR-23b-3p hsa-miR-23c hsa-miR-23a-3p hsa-miR-320d hsa-miR-4429
